Organism: Macaca mulatta
Source: Gene Ontology annotations
Aspect: biological process
Evidence codes: IBA biological aspect of ancestor; IEA electronic annotation

Genes annotated directly (1):
- TMEM119 (transmembrane protein 119): involved in, IBA; IEA

Genes annotated directly: involved in, IEA (6):
- BMP2 (bone morphogenetic protein 2)
- CCN1 (cellular communication network factor 1)
- HPSE (heparanase)
- ITGAV (integrin subunit alpha V)
- ITGB3 (integrin subunit beta 3)
- LTF (lactotransferrin)

GO term: positive regulation of osteoblast proliferation
Any process that activates or increases the rate or extent of osteoblast proliferation.
Identifier: GO:0033690
Synonyms: up regulation of osteoblast proliferation; up-regulation of osteoblast proliferation; upregulation of osteoblast proliferation
Parent terms: is a positive regulation of cell population proliferation; is a regulation of osteoblast proliferation
Regulates: positively regulates osteoblast proliferation
